Organism: Homo sapiens
Source: ChEA3 tissue library, circulatory
Content: genes co-expressed with the factor in samples of this tissue

Co-expressed genes (300):
CD302, SFT2D2, EIF4E3, ZBTB20, PGBD2, TEX35, KLF8, DIP2C-AS1, ZDHHC15, EYS, MIPOL1, FRK, SPATA6, CCDC171, ZNF224, STARD9, KIAA1328, COL28A1, ATP9B, ESR1, POU5F2, DDHD1, FAM241A, RPAP2, KCNV1,
ZNF280D, ZNF471, ASPA, ARHGEF6, XKR4, CLN5, ANKRD36BP2, CC2D2B, FGF13, KPNA5, B3GAT1, SSBP2, RP11-536C10.3, RP11-749H20.3, ZNF37BP, NOPCHAP1, INO80D, SPRY1, SPATA6L, NFIA, INTU, FAM228B, SOX5, MTCYBP32, NXNL2,
NUDT16L2P, ZNF546, PLXDC2, TMC2, UBN2, TRAPPC3L, MTRFR, STK3, BMS1P1, ZBTB44, HTN3, BICRAL, WDPCP, ATP10B, ANKRD10, EBF1, TMEM45A, TMEM212, ABO, ASB4, ADAMTSL3, TMOD2, HLA-DQA1, ASTN2, TBC1D8B,
AL023806.1, GAB1, ANKRD20A19P, RLIMP1, ASB3, ZBTB37, ZSCAN30, OMG, FSIP2, RP11-504P24.3, BLOC1S6, RP11-33B1.1, CARINH, CYSLTR1, ZNF37A, ZNF670-ZNF695, NEDD4, ZNF445, BAZ2B, ZNF264, CCDC125, DNM3, ORC4, CNTN4, ATXN3,
ALG10B, CSF1R, ZEB2, EFHC1, MAF, MGAT4C, TPH2, EFCAB6, RP11-231N9.1, POTEC, LDLRAD4, CA5B, RGMA, RCOR3, ARHGEF9, GATM, FCRL5, HTN1, RP3-415N12.1, CFAP69, CCDC122, ATF7IP, LINC02898, ZC3H11D, KANSL1L,
CYP46A1, CCDC30, MBTD1, ARID1B, LHFPL5, ERVW-1, SELENOP, MPEG1, OPHN1, SESN3, PCDHA4, SHISA9, RP11-47I22.4, AVPR1A, CARF, TMEM182, NFAT5, TSHZ2, EPS15, WNT2B, C1QTNF7, FTO, TTC34, SMAD2, UNC80,
SCART1, AP002962.1, CATSPER2, STK33, APOL6, PURA, VPS13B, CCDC148, CCDC169, MTND1P11, SIGLEC1, MBNL3, JAM2, CTD-2311M21.2, RORA, CYB5R5, PDE6A, EPPIN, ZNF780B, REV3L, KIAA0825, TIGD1, ATP8A1, CYB5R4, SYT15,
ZNF480, ACSM2A, NRXN1, GNAL, LCLAT1, TPRXL, CSMD3, ECM2, ZNF891, ZNF708, ARID2, GALR1, GADL1, TEX9, ALG13, PTEN, SYN3, MAGI2, SPTLC3, VASH2, IGFL4, ZNF780A, PHC3, POU2F1, RP11-124L9.2,
PARP15, TAC4, WTIP, ANKLE1, FAM180B, USF3, EFCAB3, DGCR5, C4BPB, RP11-568K15.1, MUC20, KYNU, UTS2B, FOXN3, CCDC144A, GLB1L3, GLIPR1L2, IGSF10, TBL1XR1, ZNF154, MBD5, N4BP2L2, MKLN1, ADGRL3, AGO3,
RP11-526A4.1, KMT2C, AKR1B15, RP11-226E21.4, GRIA1, ADGRG2, ZFP14, HELB, RP11-1023L17.1, S100PBP, RP11-455G16.1, MYO9A, FBXO15, KLRD1, ODF2L, LNPEP, ZNF529, FAR2P2, NTRK2, SHPRH, PGM5P2, AP000705.8, SLFN12L, ZNF562, RP11-153M7.3,
MAB21L3, NCOA1, HECTD2, SHC4, MORC4, WFDC1, N4BP2L1, CDKL5, SRD5A1, MTND5P26, EFCAB13, ITIH5, SERPINA10, XRCC2, PIAS1, ZNF233, ASPN, GPR155, SMARCA2, ZNF506, FOXP2, CENPC, ARHGAP15, ADAM32, PPM1A,
AC073333.1, FBXL20, FAM13C, UNC5C, B4GALNT2, SPEF2, RPS6KA5, SCAI, RP11-646I6.3, CYSLTR2, GOLGA8N, MMS22L, CD38, CREB5, FBXO25, AC004004.2, GPATCH2L, PUS7L, CAPS2, ACSM2B, ATAD2B, MSL2, CDR1, SZT2, DICER1

Transcription factor: SETBP1 (SET binding protein 1)
